Organism: Homo sapiens
Source: DSigDB
Evidence: ChEMBL activity

Targets (1):
- KDM4A (lysine demethylase 4A): Potency 6309.6 nM

Compound: indocyanine green
